Organism: Homo sapiens
Source: Human Phenotype Ontology gene annotations

Genes with this phenotype in their diseases (1):
- NOTCH2 (notch receptor 2): Hajdu-Cheney syndrome (ORPHA:955, very frequent)

Phenotype: Partial absence of toe
The absence of a phalangeal segment of a toe or hallux.
Identifier: HP:0011305
Synonyms: Hypophalangy of toes
Parent terms: is a Absent toe
